Rv0576 iModulon
Mycobacterium tuberculosis H37Rv, iModulonDB, dataset modulome

Regulator: Rv0576
Function: Possible ArsR family transcription factor that regulates genes related to virulence
Category: Virulence/Persistence
Overlap with the known regulon: precision 20%, recall 23%
Method: independent component analysis of an RNA expression compendium
Expression variance explained: 1.89%

Member genes:
- Rv0331: dehydrogenase/reductase [Function unknown]
- clpB (Rv0384c): chaperone protein ClpB [Post-translational modification, protein turnover,and chaperones]
- yrbE2A (Rv0587): hypothetical protein [Secondary metabolites biosynthesis, transport, and catabolism]
- Rv0654: carotenoid cleavage oxygenase [Secondary metabolites biosynthesis, transport, and catabolism]
- Rv0762c: hypothetical protein
- Rv0763c: ferredoxin [Energy production and conversion]
- cyp51 (Rv0764c): lanosterol 14-alpha demethylase [Secondary metabolites biosynthesis, transport, and catabolism]
- Rv0765c: oxidoreductase [Function unknown]
- cyp123 (Rv0766c): cytochrome P450 Cyp123 [Energy production and conversion]
- Rv0767c: HTH-type transcriptional regulator [Transcription]
- aldA (Rv0768): aldehyde dehydrogenase AldA [Energy production and conversion]
- Rv0769: oxidoreductase [Lipid transport and metabolism]
- Rv0770: oxidoreductase [Lipid transport and metabolism]
- Rv0771: 4-carboxymuconolactone decarboxylase [Function unknown]
- Rv0790c: hypothetical protein [Amino acid transport and metabolism]
- Rv0791c: hypothetical protein [Energy production and conversion]
- Rv0792c: transcriptional regulator [Transcription]
- Rv0793: monooxygenase [Function unknown]
- Rv0836c: hypothetical protein [Function unknown]
- Rv0837c: hypothetical protein [Function unknown]
- Rv0991c: hypothetical protein [Function unknown]
- Rv1048c: hypothetical protein [Function unknown]
- lipX (Rv1169c): lipase LipX [Lipid transport and metabolism]
- cyp130 (Rv1256c): cytochrome P450 Cyp130 [Secondary metabolites biosynthesis, transport, and catabolism]
- Rv1286: adenylyl-sulfate kinase [Inorganic ion transport and metabolism]
- PE15 (Rv1386): PE family protein PE15 [Function unknown]
- Rv1585c: phage protein
- Rv1586c: phage integrase [Replication, recombination and repair]
- Rv1674c: transcriptional regulator [Transcription]
- Rv1895: zinc-binding alcohol dehydrogenase [Amino acid transport and metabolism]
- Rv2012: hypothetical protein [Function unknown]
- Rv2016: hypothetical protein
- Rv2025c: cation efflux system protein [Inorganic ion transport and metabolism]
- Rv2035: hypothetical protein [Function unknown]
- Rv2036: hypothetical protein [Function unknown]
- Rv2466c: hypothetical protein [Secondary metabolites biosynthesis, transport, and catabolism]
- Rv2516c: hypothetical protein
- Rv2619c: hypothetical protein [Function unknown]
- Rv2620c: transmembrane protein
- Rv2621c: transcriptional regulator [Transcription]
- Rv2622: methyltransferase [Secondary metabolites biosynthesis, transport, and catabolism]
- Rv2662: hypothetical protein
- ald (Rv2780): L-alanine dehydrogenase [Energy production and conversion]
- Rv2912c: TetR family HTH-type transcriptional regulator [Transcription]
- Rv2913c: D-amino acid aminohydrolase [Secondary metabolites biosynthesis, transport, and catabolism]
- Rv3054c: hypothetical protein [Function unknown]
- Rv3167c: TetR family transcriptional regulator [Transcription]
- Rv3168: aminoglycoside phosphotransferase [Function unknown]
- alkB (Rv3252c): transmembrane alkane 1-monooxygenase AlkB [Lipid transport and metabolism]
- Rv3334: MerR family transcriptional regulator [Transcription]
- Rv3463: hypothetical protein [Energy production and conversion]
- Rv3833: AraC family transcriptional regulator [Transcription]
